Organism: Candidozyma auris
Source: Gene Ontology annotations
Aspect: biological process
Evidence codes: IEA electronic annotation

Genes annotated directly (1):
- CJI97_003933: acts upstream of or within, IEA

GO term: adenine salvage
Any process that generates adenine, 6-aminopurine, from derivatives of it without de novo synthesis.
Identifier: GO:0006168
Synonyms: adenine salvage pathway
Parent terms: is a purine nucleobase salvage; is a adenine biosynthetic process
